Relations of Homo sapiens HGS in curated interaction databases, through Pathway Commons

HGS interacts with ABCA1 (BioGRID) [PMID 21520210]; ABI2 (IntAct/BioGRID) [PMID 25416956, 29892012]; ACLY (BioGRID) [PMID 19019082]; ACOT11 (IntAct/BioGRID) [PMID 32296183]; ACTN3 (IntAct/BioGRID) [PMID 32296183]; ACTN4 (BioGRID) [PMID 15772161, 22863883, 26819309, 35831314]; ADRA2C (IntAct/BioGRID) [PMID 32296183]; ADRB2 (BioGRID) [PMID 15944737, 23236378]; AHCYL1 (BioGRID) [PMID 19019082]; AKAP8L (IntAct/BioGRID) [PMID 32296183]; ALK (IntAct/BioGRID) [PMID 35384245]; ANKRD55 (IntAct/BioGRID) [PMID 32296183]; ANTKMT (IntAct/BioGRID) [PMID 32296183]; APC (IntAct/BioGRID) [PMID 20936779]; APLP2 (BioGRID) [PMID 19019082]; APP (BioGRID) [PMID 19019082, 21244100, 21832049]; AQP9 (BioGRID) [PMID 33961781]; ARFIP2 (IntAct/BioGRID) [PMID 25416956]; ARL6IP1 (BioGRID) [PMID 19019082]; ARMC7 (IntAct/BioGRID) [PMID 32296183]; ARMC8 (BioGRID) [PMID 20224683]; ARRB1 (IntAct/BioGRID) [PMID 20505072, 23208550]; ARRB2 (IntAct/BioGRID) [PMID 20505072, 23208550]; ARRDC3 (IntAct/BioGRID) [PMID 23208550]; ASB12 (IntAct/BioGRID) [PMID 32296183].
HGS interacts with ATG12 (BioGRID) [PMID 34079125]; ATN1 (IntAct/BioGRID) [PMID 32296183]; ATP1A1 (BioGRID) [PMID 19019082]; ATP2A2 (BioGRID) [PMID 19019082]; ATXN1L (BioGRID) [PMID 16713569]; AVPR2 (BioGRID) [PMID 15944737, 23236378]; B3GAT1 (BioGRID) [PMID 34079125]; BAG2 (BioGRID) [PMID 33961781]; BBC3 (IntAct/BioGRID) [PMID 32296183]; BCAS2 (IntAct/BioGRID) [PMID 25416956, 31515488]; BCL2L1 (BioGRID) [PMID 27684187]; BEGAIN (IntAct/BioGRID/HPRD) [PMID 16189514]; BET1 (IntAct/BioGRID) [PMID 29568061]; BFSP2 (IntAct/BioGRID) [PMID 32296183]; BICD1 (BioGRID) [PMID 28718761]; BICRAL (IntAct/BioGRID) [PMID 32296183]; BLOC1S1 (IntAct/BioGRID) [PMID 32296183]; BORCS6 (IntAct/BioGRID) [PMID 32296183]; BRINP3 (BioGRID) [PMID 19019082]; BSG (BioGRID) [PMID 19019082]; BST2 (BioGRID) [PMID 21304933]; C11orf52 (BioGRID) [PMID 34079125]; C1orf94 (IntAct/BioGRID) [PMID 26871637, 30886144]; C20orf173 (IntAct/BioGRID) [PMID 32296183]; C3orf36 (IntAct/BioGRID) [PMID 32296183].
HGS interacts with CALCOCO2 (BioGRID) [PMID 33545068]; CASK (BioGRID) [PMID 19019082]; CAV1 (BioGRID) [PMID 34079125]; CBS (BioGRID) [PMID 19019082]; CCDC103 (IntAct/BioGRID) [PMID 25416956, 31515488]; CCDC136 (BioGRID) [PMID 26871637]; CCDC196 (IntAct/BioGRID) [PMID 32296183]; CCDC33 (IntAct/BioGRID/HPRD) [PMID 16189514, 32296183]; CCDC6 (BioGRID) [PMID 35384245]; CCND3 (IntAct/BioGRID) [PMID 32296183]; CCNF (BioGRID) [PMID 36114006]; CD4 (BioGRID) [PMID 17686993]; CDR2 (IntAct/BioGRID) [PMID 26871637, 32296183]; CDSN (BioGRID) [PMID 32296183]; CEACAM6 (IntAct/BioGRID) [PMID 32296183]; CELA2A (BioGRID) [PMID 33961781]; CEP55 (IntAct/BioGRID/HPRD) [PMID 17853893, 30886144, 32296183]; CEP57L1 (IntAct/BioGRID) [PMID 25416956]; CEP63 (IntAct/BioGRID) [PMID 26871637, 32296183]; CEP68 (IntAct/BioGRID) [PMID 32296183]; CFAP68 (IntAct/BioGRID) [PMID 32296183]; CFTR (IntAct) [PMID 36012204]; CIC (BioGRID) [PMID 29844126]; CIMIP2A (IntAct/BioGRID) [PMID 32296183]; CIT (BioGRID) [PMID 21748597].
HGS interacts with CLEC4D (BioGRID) [PMID 34709727]; CLTA (BioGRID) [PMID 34079125]; CLTC (BioGRID/HPRD) [PMID 11532964, 16716190, 21411634, 28581508]; COG8 (IntAct/BioGRID) [PMID 26871637]; CRMP1 (BioGRID) [PMID 19019082]; CRX (IntAct/BioGRID) [PMID 26871637, 32296183]; CSF1R (IntAct/BioGRID) [PMID 35384245]; CSNK2A1 (BioGRID) [PMID 24486797]; CSTF2 (IntAct/BioGRID) [PMID 25416956, 32296183]; CSTF2T (IntAct/BioGRID) [PMID 25416956]; CTLA4 (BioGRID) [PMID 33961781]; CTTNBP2NL (IntAct/BioGRID) [PMID 25416956]; CUL3 (BioGRID) [PMID 35563538]; CYB5R2 (IntAct/BioGRID) [PMID 32296183]; DAAM2 (BioGRID) [PMID 32296183]; DAZAP2 (IntAct/BioGRID/HPRD) [PMID 16189514, 25416956, 32296183]; DCP1A (BioGRID) [PMID 29395067]; DCTN2 (BioGRID) [PMID 19019082]; DECR1 (BioGRID) [PMID 19019082]; DEUP1 (BioGRID) [PMID 26871637]; DGCR6 (BioGRID) [PMID 24722188]; DIRAS3 (BioGRID) [PMID 34079125]; DLG4 (BioGRID/HPRD) [PMID 12151521]; DNAJC5 (IntAct/BioGRID) [PMID 29997244, 33957083]; DSN1 (IntAct/BioGRID) [PMID 32296183].
HGS interacts with DTX2 (IntAct/BioGRID) [PMID 32296183]; DTX3L (BioGRID) [PMID 24790097]; DYDC1 (IntAct/BioGRID) [PMID 26871637, 32296183]; EBAG9 (BioGRID) [PMID 34079125]; EDAR (BioGRID) [PMID 33961781]; EFHC2 (IntAct/BioGRID) [PMID 32296183]; EGFL7 (IntAct/BioGRID) [PMID 32296183]; EGFR (IntAct/DIP/BioGRID/HPRD) [PMID 12953068, 15212941, 18508924, 20308550, 23153581, 23477725 and 4 more]; EHMT2 (IntAct/BioGRID/HPRD) [PMID 16189514]; EIF3F (IntAct/BioGRID) [PMID 32296183]; EPHA2 (IntAct/BioGRID) [PMID 35384245]; EPHA3 (IntAct/BioGRID) [PMID 35384245]; EPHA4 (IntAct/BioGRID) [PMID 35384245]; EPHA5 (IntAct/BioGRID) [PMID 35384245]; EPHA6 (IntAct/BioGRID) [PMID 35384245]; EPHA7 (IntAct/BioGRID) [PMID 35384245]; EPHA8 (IntAct/BioGRID) [PMID 35384245]; EPHB2 (IntAct/BioGRID) [PMID 35384245]; EPS15 (BioGRID/HPRD) [PMID 10514494, 10809762, 12551915, 15772161, 18362181, 27008177]; ERBB3 (IntAct/BioGRID) [PMID 28867611, 35384245]; ESR2 (BioGRID) [PMID 29509190]; ESRRG (BioGRID) [PMID 19019082]; ETV6 (BioGRID) [PMID 32296183]; EXOC3L1 (IntAct/BioGRID) [PMID 32296183]; EXOC5 (IntAct/BioGRID) [PMID 26871637].
HGS interacts with EXOC7 (IntAct/BioGRID/HPRD) [PMID 16189514, 25416956]; EXOC8 (IntAct/BioGRID/HPRD) [PMID 16189514]; EYA2 (IntAct/BioGRID) [PMID 32296183]; EZR (IntAct/BioGRID) [PMID 29568061]; FAM13A (HPRD) [PMID 16352611]; FAM168A (IntAct/BioGRID) [PMID 26871637, 32296183]; FAM185A (IntAct/BioGRID) [PMID 32296183]; FANCG (BioGRID) [PMID 26871637]; FBN1 (IntAct/BioGRID) [PMID 32296183]; FBXO32 (BioGRID) [PMID 33462405]; FCHSD2 (IntAct/BioGRID) [PMID 26871637]; FGFR1 (IntAct/BioGRID) [PMID 35384245]; FGFR2 (IntAct/BioGRID) [PMID 19362549, 35384245]; FGFR3 (IntAct/BioGRID) [PMID 35384245]; FGFR4 (IntAct/BioGRID) [PMID 35384245]; FIGN (IntAct/BioGRID) [PMID 32296183]; FLOT1 (BioGRID) [PMID 28581508]; FLOT2 (BioGRID) [PMID 28581508]; FNDC11 (IntAct/BioGRID) [PMID 32296183]; FOXD4L1 (IntAct/BioGRID) [PMID 32296183]; FOXI1 (IntAct/BioGRID) [PMID 32296183]; FOXP1 (BioGRID) [PMID 32296183]; FSD2 (IntAct/BioGRID) [PMID 32296183]; FTCD (IntAct/BioGRID) [PMID 32296183]; G3BP2 (BioGRID) [PMID 35271311].
HGS interacts with GATC (IntAct/BioGRID) [PMID 32296183]; GFAP (BioGRID) [PMID 19019082]; GFI1B (IntAct/BioGRID/HPRD) [PMID 16713569]; GGA1 (IntAct) [PMID 15611048]; GGA2 (IntAct/BioGRID) [PMID 15611048, 19019082]; GGA3 (IntAct) [PMID 15611048]; GJA1 (BioGRID) [PMID 19808888, 34079125]; GJD3 (BioGRID) [PMID 34079125]; GKAP1 (IntAct/BioGRID/HPRD) [PMID 16189514]; GOLGA2 (IntAct/BioGRID) [PMID 26871637]; GOLGA6L9 (IntAct/BioGRID) [PMID 32296183]; GOLGA7B (IntAct/BioGRID) [PMID 32296183]; GOLT1B (IntAct/BioGRID) [PMID 26496610]; GRB2 (IntAct/BioGRID) [PMID 21706016]; GUCA1C (IntAct/BioGRID) [PMID 32296183]; HAP1 (IntAct/BioGRID/HPRD) [PMID 12021262, 32296183]; HAUS1 (IntAct/BioGRID) [PMID 32296183]; HGH1 (BioGRID) [PMID 22863883]; HMGN5 (BioGRID) [PMID 35271311]; HNRNPDL (BioGRID) [PMID 19019082]; HNRNPK (BioGRID) [PMID 26344197]; HNRNPM (IntAct/BioGRID) [PMID 32296183]; HSF4 (IntAct/BioGRID) [PMID 32296183]; HSFY1 (IntAct/BioGRID) [PMID 26871637]; HSFY2 (IntAct/BioGRID) [PMID 26871637].
HGS interacts with HSPA1A (BioGRID) [PMID 33961781]; HSPA1B (BioGRID) [PMID 33961781]; HSPA2 (BioGRID) [PMID 33961781]; HSPA7 (BioGRID) [PMID 33961781]; HSPA8 (BioGRID) [PMID 19019082, 33961781]; HSPBP1 (IntAct/BioGRID) [PMID 28514442, 33961781]; HSPH1 (BioGRID) [PMID 35271311]; HTT (IntAct/BioGRID) [PMID 25959826]; ICA1L (IntAct/BioGRID) [PMID 32296183]; IFITM1 (BioGRID) [PMID 34709727]; IFITM3 (BioGRID) [PMID 34709727]; IFNA16 (IntAct/BioGRID) [PMID 32296183]; IFT74 (IntAct/BioGRID) [PMID 32296183]; IL2RA (BioGRID) [PMID 24134837]; IL2RB (BioGRID) [PMID 18445679, 21362618]; IL4R (BioGRID) [PMID 21362618]; ILKAP (BioGRID) [PMID 19019082]; ING5 (IntAct/BioGRID) [PMID 25416956, 32296183]; INSR (BioGRID) [PMID 17445799]; INTS4 (IntAct/BioGRID) [PMID 25416956, 26871637, 31515488]; IPO4 (IntAct/BioGRID) [PMID 32296183]; IST1 (BioGRID) [PMID 35271311]; ITCH (BioGRID) [PMID 14602072, 26508657]; JAG1 (BioGRID) [PMID 20720151]; JAKMIP2 (IntAct/BioGRID) [PMID 25416956].
HGS interacts with JMJD7 (IntAct/BioGRID) [PMID 32296183]; KBTBD4 (BioGRID) [PMID 33417871]; KCNE3 (BioGRID) [PMID 33961781]; KCNJ2 (IntAct) [PMID 32541000]; KIAA0753 (IntAct/BioGRID) [PMID 26871637, 32296183]; KIAA0825 (IntAct/BioGRID) [PMID 32296183]; KIR2DL4 (BioGRID) [PMID 33961781]; KLF4 (IntAct/BioGRID) [PMID 32296183]; KRT13 (IntAct/BioGRID) [PMID 26871637, 32296183]; KRT14 (IntAct/BioGRID) [PMID 32296183]; KRT15 (IntAct/BioGRID) [PMID 25416956, 32296183]; KRT16 (IntAct/BioGRID) [PMID 32296183]; KRT18 (IntAct/BioGRID/HPRD) [PMID 16189514, 25910212, 26871637, 32296183]; KRT19 (IntAct/BioGRID/HPRD) [PMID 16189514, 32296183, 34079125]; KRT24 (IntAct/BioGRID) [PMID 32296183]; KRT25 (IntAct/BioGRID) [PMID 32296183]; KRT26 (IntAct/BioGRID) [PMID 32296183]; KRT27 (IntAct/BioGRID) [PMID 32296183]; KRT3 (IntAct/BioGRID) [PMID 32296183]; KRT31 (IntAct/BioGRID) [PMID 25416956, 32296183, 33961781]; KRT33B (IntAct/BioGRID) [PMID 26871637, 32296183]; KRT34 (IntAct/BioGRID) [PMID 32296183]; KRT35 (IntAct/BioGRID) [PMID 32296183]; KRT36 (IntAct/BioGRID) [PMID 32296183]; KRT37 (IntAct/BioGRID) [PMID 32296183].
HGS interacts with KRT38 (IntAct/BioGRID) [PMID 25416956, 26871637, 32296183]; KRT39 (IntAct/BioGRID) [PMID 32296183]; KRT40 (IntAct/BioGRID) [PMID 25416956, 26871637]; KRT6A (IntAct/BioGRID) [PMID 25416956, 26871637]; KRT75 (IntAct/BioGRID) [PMID 32296183]; KRT76 (IntAct/BioGRID) [PMID 32296183]; KRT82 (IntAct/BioGRID) [PMID 32296183]; KRT86 (IntAct/BioGRID) [PMID 32296183]; KRTAP19-5 (IntAct/BioGRID) [PMID 32296183]; KRTAP26-1 (IntAct/BioGRID) [PMID 26871637]; KRTAP7-1 (IntAct/BioGRID) [PMID 32296183]; LAMP1 (IntAct/BioGRID) [PMID 29568061]; LAMTOR1 (BioGRID) [PMID 34079125]; LAPTM4B (BioGRID) [PMID 25588945]; LASP1 (IntAct/BioGRID) [PMID 32296183]; LDOC1 (IntAct/BioGRID/HPRD) [PMID 16189514, 25416956, 26871637, 32296183]; LGALS9 (BioGRID) [PMID 31995728]; LILRA5 (BioGRID) [PMID 33961781]; LINC00265 (BioGRID) [PMID 19019082]; LITAF (IntAct/BioGRID) [PMID 25416956, 25910212, 31515488]; LMO1 (IntAct/BioGRID) [PMID 32296183]; LMO4 (IntAct/BioGRID) [PMID 32296183]; LRIG1 (BioGRID) [PMID 24828152]; LRRC61 (IntAct/BioGRID) [PMID 32296183]; LTBR (IntAct/BioGRID) [PMID 26186194, 28514442, 33961781].
HGS interacts with LTK (IntAct/BioGRID) [PMID 35384245]; LURAP1 (IntAct/BioGRID/HPRD) [PMID 16189514, 32296183]; LYST (BioGRID/HPRD) [PMID 11984006]; MAGEB4 (IntAct/BioGRID) [PMID 25416956]; MAGED1 (IntAct/BioGRID) [PMID 26871637, 32296183]; MAP1LC3B (BioGRID) [PMID 33545068]; MAP3K1 (BioGRID) [PMID 25260751]; MAP3K10 (BioGRID) [PMID 19019082]; MAP3K7 (BioGRID/HPRD) [PMID 11397816]; MAPK1IP1L (IntAct/BioGRID) [PMID 25416956, 26871637]; MAPT (IntAct/BioGRID) [PMID 30166454, 35063084]; MARK4 (BioGRID) [PMID 19019082]; MAT2A (BioGRID) [PMID 19019082]; MED21 (IntAct/BioGRID) [PMID 32296183]; MED22 (IntAct/BioGRID) [PMID 32296183]; MED25 (IntAct/BioGRID) [PMID 32296183]; MED30 (IntAct/BioGRID) [PMID 32296183]; MED4 (IntAct/BioGRID) [PMID 32296183]; MED7 (IntAct/BioGRID/HPRD) [PMID 16189514, 26871637]; MEIS3 (IntAct/BioGRID) [PMID 32296183]; MEST (BioGRID) [PMID 19019082]; MET (BioGRID/HPRD) [PMID 8380735, 24828152]; METTL27 (IntAct/BioGRID) [PMID 32296183]; MIB1 (BioGRID) [PMID 31462741]; MIF4GD (IntAct/BioGRID) [PMID 16189514, 25416956, 26871637, 31515488, 32296183].
HGS interacts with MKNK1 (BioGRID) [PMID 21988832]; MKRN3 (IntAct/BioGRID) [PMID 32296183]; MOV10 (BioGRID) [PMID 22658674]; MRFAP1L1 (IntAct/BioGRID) [PMID 25416956, 32296183]; MRPL42 (BioGRID) [PMID 33961781]; MTHFD1L (BioGRID) [PMID 19019082]; MVB12A (BioGRID) [PMID 35271311]; MYO5A (BioGRID) [PMID 15772161]; NADSYN1 (IntAct/BioGRID) [PMID 32296183]; NDC80 (IntAct/BioGRID) [PMID 25416956, 32296183]; NDUFB10 (IntAct/BioGRID) [PMID 32296183]; NEDD4 (IntAct/BioGRID/HPRD) [PMID 12230472, 23602387, 25588945]; NEDD4L (BioGRID) [PMID 19953087, 20675381]; NEDD8 (BioGRID) [PMID 16735510]; NEFL (BioGRID) [PMID 26871637]; NF2 (BIND/IntAct/BioGRID/HPRD) [PMID 10861283, 11285248, 11779178, 12444101, 12444102, 29997244 and 2 more]; NFKB1 (IntAct/BioGRID) [PMID 35140242]; NFYC (IntAct/BioGRID) [PMID 32296183]; NMI (IntAct/BioGRID/HPRD) [PMID 16189514, 26871637, 32296183]; NOTCH1 (BioGRID) [PMID 24662486]; NPAS2 (IntAct/BioGRID) [PMID 24722188]; NRP1 (BioGRID) [PMID 34709727]; NRSN1 (BioGRID) [PMID 33961781]; NTNG1 (BioGRID) [PMID 33961781]; NTRK1 (IntAct/BioGRID) [PMID 25921289, 35384245].
HGS interacts with NTRK2 (IntAct/BioGRID) [PMID 35384245]; NTRK3 (IntAct/BioGRID) [PMID 35384245]; NUP54 (IntAct/BioGRID) [PMID 25416956, 31515488, 32296183]; NUP62 (IntAct/BioGRID) [PMID 26871637, 32296183]; NUTM2F (BioGRID) [PMID 32296183]; NXF1 (BioGRID) [PMID 22658674]; OCLN (BioGRID) [PMID 19478092]; ODAD1 (IntAct/BioGRID) [PMID 25416956, 26871637, 32296183, 33961781]; ODAM (IntAct/BioGRID) [PMID 32296183]; OIP5 (IntAct/BioGRID) [PMID 32296183]; OPRM1 (BioGRID) [PMID 15944737]; OSBPL5 (BioGRID) [PMID 19019082]; P4HA3 (IntAct/BioGRID) [PMID 25416956, 32296183]; PAK1 (BioGRID/HPRD) [PMID 11397816]; PAX5 (IntAct/BioGRID) [PMID 32296183]; PAX6 (IntAct/BioGRID) [PMID 32296183]; PCM1 (BioGRID) [PMID 35384245]; PDGFRA (IntAct/BioGRID) [PMID 35384245]; PDGFRB (IntAct/BioGRID) [PMID 35384245]; PEDS1 (BioGRID) [PMID 20420830]; PEF1 (IntAct/BioGRID) [PMID 25416956]; PELP1 (BioGRID) [PMID 16352611]; PFKM (BioGRID) [PMID 19019082]; PIK3R1 (HPRD) [PMID 10970851]; PITX1 (IntAct/BioGRID) [PMID 24722188].
HGS interacts with PKNOX2 (IntAct/BioGRID) [PMID 32296183]; PLA2G10 (IntAct/BioGRID) [PMID 32296183]; PLAAT1 (IntAct/BioGRID) [PMID 32296183]; PLCD1 (IntAct/BioGRID) [PMID 32296183]; PLD3 (BioGRID) [PMID 19019082]; PLEKHB2 (IntAct/BioGRID) [PMID 32296183]; PLGRKT (IntAct) [PMID 29568061]; PMEPA1 (BioGRID) [PMID 28218281]; PNMA1 (BioGRID) [PMID 26871637]; POGZ (IntAct/BioGRID) [PMID 25416956, 32296183]; POU2AF1 (IntAct/BioGRID) [PMID 32296183]; POU6F2 (IntAct/BioGRID) [PMID 32296183]; PPP1R16A (BioGRID) [PMID 19019082]; PPP1R7 (BioGRID) [PMID 19019082]; PPP2R3B (IntAct/BioGRID) [PMID 32296183]; PRKN (BioGRID) [PMID 35256949, 35509820]; PRNP (IntAct/BioGRID) [PMID 29791485]; PRPH (BioGRID) [PMID 34079125]; PRR22 (BioGRID) [PMID 32296183]; PRR5 (IntAct/BioGRID) [PMID 32296183]; PSMA5 (BioGRID) [PMID 34831298]; PSMB11 (IntAct/BioGRID) [PMID 32296183]; PSMB4 (IntAct/BioGRID) [PMID 32296183]; PTCD3 (BioGRID) [PMID 19019082]; PTPN11 (IntAct) [PMID 35384245].
HGS interacts with PTPN23 (BioGRID) [PMID 23477725, 26456826, 34761192]; PTPRN2 (IntAct/BioGRID) [PMID 27880917]; PTRH2 (BioGRID) [PMID 29568061]; RAB11A (IntAct) [PMID 16962593]; RAB14 (IntAct) [PMID 16962593]; RAB4A (IntAct) [PMID 16962593]; RAB7A (IntAct) [PMID 16962593]; RAB9A (BioGRID) [PMID 34079125]; RANGRF (BioGRID) [PMID 22939629]; RASSF4 (IntAct/BioGRID) [PMID 32296183]; RBCK1 (BioGRID) [PMID 26871637]; RDH14 (BioGRID) [PMID 33961781]; RELT (BioGRID) [PMID 33961781]; REPIN1 (BioGRID) [PMID 22863883]; RET (IntAct/BioGRID) [PMID 35384245]; RFC2 (IntAct/BioGRID) [PMID 32296183]; RFX6 (IntAct/BioGRID) [PMID 26871637]; RGS9BP (BioGRID) [PMID 33961781]; RHBDF2 (BioGRID) [PMID 31177093]; RHOB (BioGRID) [PMID 34079125]; RHOBTB3 (BioGRID) [PMID 19019082]; RHOJ (BioGRID) [PMID 31871319]; RHOU (BioGRID) [PMID 31871319]; RIN1 (IntAct) [PMID 17403676]; RINT1 (BioGRID) [PMID 26871637].
HGS interacts with RNF11 (BioGRID) [PMID 23222715]; RNF4 (IntAct/BioGRID) [PMID 32296183]; RNF43 (BioGRID) [PMID 34702444]; ROCK1 (BioGRID) [PMID 26819309]; RPRD1A (IntAct/BioGRID) [PMID 32296183]; RPS27A (IntAct/BioGRID/HPRD) [PMID 11916981, 12207904, 16429130, 16462748, 20150893]; RPS3A (BioGRID) [PMID 19019082]; RSPO4 (IntAct/BioGRID) [PMID 32296183]; RSU1 (BioGRID) [PMID 19019082]; RUNX1 (IntAct/BioGRID) [PMID 32296183]; RYK (IntAct/BioGRID) [PMID 35384245]; SAPCD1 (IntAct/BioGRID) [PMID 32296183]; SAXO4 (IntAct/BioGRID) [PMID 32296183]; SCAMP3 (BioGRID/HPRD) [PMID 19158374]; SCNN1A (BioGRID) [PMID 20675381]; SCNN1B (BioGRID) [PMID 20675381]; SCRN1 (BioGRID) [PMID 19019082]; SCT (IntAct/BioGRID) [PMID 32296183]; SDS (IntAct/BioGRID) [PMID 32296183]; SEC23A (BioGRID) [PMID 26344197]; SERGEF (IntAct/BioGRID) [PMID 32296183]; SERTAD3 (IntAct/BioGRID) [PMID 32296183]; SF3A3 (BioGRID) [PMID 22863883]; SF3B3 (BioGRID) [PMID 19019082]; SH3KBP1 (BioGRID) [PMID 21635887].
HGS interacts with SHANK3 (IntAct/BioGRID) [PMID 21653829]; SHMT2 (BioGRID) [PMID 22658674]; SLK (BioGRID) [PMID 22863883]; SMAD1 (BioGRID) [PMID 11094085]; SMAD2 (BioGRID/HPRD) [PMID 11094085]; SMAD3 (BioGRID/HPRD) [PMID 11094085]; SMAD4 (BioGRID) [PMID 11094085, 16516194]; SMAD5 (BioGRID) [PMID 16516194]; SMAP2 (BioGRID) [PMID 29395067]; SMARCB1 (IntAct/BioGRID) [PMID 32296183]; SNAP25 (BioGRID/HPRD) [PMID 10825299, 12847087]; SNX1 (BioGRID/HPRD) [PMID 11110793, 19874558]; SNX12 (BioGRID) [PMID 26344197]; SNX2 (BioGRID) [PMID 26344197]; SNX3 (BioGRID) [PMID 26344197]; SNX5 (BioGRID) [PMID 23602387]; SNX7 (IntAct/BioGRID) [PMID 25416956]; SORBS3 (IntAct/BioGRID) [PMID 32296183]; SPATA12 (IntAct/BioGRID) [PMID 32296183]; SPC25 (IntAct/BioGRID) [PMID 32296183]; SPIRE2 (IntAct/BioGRID) [PMID 32296183]; SPMIP6 (IntAct/BioGRID) [PMID 32296183]; SPRY2 (BioGRID) [PMID 17320394]; SQSTM1 (BioGRID) [PMID 33545068, 34079125]; SS18L1 (IntAct/BioGRID) [PMID 26871637].
HGS interacts with STAM (IntAct/DIP/BioGRID/HPRD) [PMID 9407053, 12551915, 13679051, 16189514, 19278655, 20505072 and 12 more]; STAM2 (IntAct/BioGRID/HPRD) [PMID 12551915, 13679051, 15113837, 16189514, 16429130, 20504764 and 3 more]; STK32C (IntAct/BioGRID) [PMID 32296183]; STMN3 (IntAct/BioGRID) [PMID 32296183]; STX11 (IntAct/BioGRID) [PMID 26871637]; STX12 (BioGRID/HPRD) [PMID 12847087]; STX6 (BioGRID) [PMID 34079125]; STXBP1 (BioGRID) [PMID 19019082]; STYK1 (IntAct/BioGRID) [PMID 35384245]; SUMO1 (IntAct/BioGRID) [PMID 25416956]; SUMO1P1 (IntAct) [PMID 30886144]; SUN2 (BioGRID) [PMID 19019082]; SYK (BioGRID) [PMID 22706924]; SYNE3 (BioGRID) [PMID 34079125]; SYNJ2BP (BioGRID) [PMID 31536960]; TADA2A (IntAct/BioGRID/HPRD) [PMID 16189514, 26871637, 32296183]; TAF6L (HPRD) [PMID 16189514]; TASOR2 (BioGRID) [PMID 26871637]; TBX19 (IntAct/BioGRID) [PMID 32296183]; TCP11L2 (IntAct/BioGRID) [PMID 32296183]; TEKT1 (IntAct/BioGRID) [PMID 26871637, 32296183]; TEKT5 (IntAct/BioGRID) [PMID 32296183]; TEX101 (IntAct/BioGRID) [PMID 30097533]; TFG (IntAct/BioGRID) [PMID 26871637, 32296183]; TFRC (BioGRID) [PMID 11988743].
HGS interacts with TGM1 (BioGRID) [PMID 33961781]; TGM7 (BioGRID) [PMID 33961781]; TGOLN2 (IntAct/BioGRID) [PMID 29568061]; TIMM10B (IntAct/BioGRID) [PMID 32296183]; TIMMDC1 (BioGRID) [PMID 19019082]; TJP2 (BioGRID) [PMID 19019082]; TLE5 (IntAct/BioGRID) [PMID 22863883, 26871637, 32296183]; TLR4 (BioGRID) [PMID 16467847]; TMCC2 (BioGRID) [PMID 19019082]; TMEM17 (IntAct/BioGRID) [PMID 26638075]; TMPRSS2 (BioGRID) [PMID 34709727]; TMT1A (BioGRID) [PMID 34079125]; TOLLIP (BioGRID) [PMID 33545068]; TOM1 (IntAct) [PMID 15611048]; TOM1L1 (IntAct/BioGRID/HPRD) [PMID 15611048]; TOMM22 (BioGRID) [PMID 31536960]; TP53 (IntAct/BioGRID) [PMID 34591612]; TP53BP1 (IntAct/BioGRID) [PMID 32296183]; TRAF1 (IntAct/BioGRID) [PMID 32296183]; TRAF4 (IntAct/BioGRID) [PMID 26871637, 32296183]; TRAK1 (BioGRID) [PMID 18675823]; TRAP1 (BioGRID) [PMID 19019082]; TRIM10 (IntAct/BioGRID) [PMID 32296183]; TRIM17 (IntAct/BioGRID) [PMID 26871637, 32296183]; TRIM23 (IntAct/BioGRID) [PMID 32296183].
HGS interacts with TRIM27 (IntAct/BioGRID) [PMID 26871637, 32296183]; TRIM3 (BioGRID) [PMID 15772161, 35831314]; TRIM54 (IntAct/BioGRID) [PMID 32296183]; TRIM67 (BioGRID) [PMID 36215168]; TRIM69 (IntAct/BioGRID) [PMID 26871637, 32296183]; TRIM73 (BioGRID) [PMID 32296183]; TRIM74 (IntAct) [PMID 32296183]; TRIML2 (IntAct/BioGRID) [PMID 32296183]; TSC1 (IntAct/BioGRID) [PMID 21653829]; TSG101 (BIND/IntAct/DIP/BioGRID/HPRD) [PMID 11916981, 12802020, 12900394, 12900395, 14505570, 14519844 and 10 more]; TTC4 (BioGRID) [PMID 22863883]; TUBB (BioGRID) [PMID 19019082]; TUBB2A (BioGRID) [PMID 19019082]; TUSC2 (BioGRID) [PMID 33961781]; UBA1 (IntAct/BioGRID) [PMID 19019082, 25260751]; UBA52 (IntAct/BioGRID/HPRD) [PMID 11916981, 12207904, 16429130, 16462748, 20150893]; UBAP2 (IntAct/BioGRID) [PMID 32296183]; UBB (IntAct/BioGRID/HPRD) [PMID 11916981, 12207904, 16429130, 16462748, 20150893]; UBC (IntAct/BioGRID/HPRD) [PMID 11916981, 11988743, 12207904, 12230472, 12750381, 16429130 and 11 more]; UBE2I (IntAct/BioGRID/HPRD) [PMID 16189514, 32296183]; UBE2N (IntAct) [PMID 25260751]; UBE2V1 (IntAct) [PMID 25260751]; UBE4B (BioGRID) [PMID 24344129]; UBQLN1 (IntAct/BioGRID/HPRD) [PMID 16159959, 16189514]; UBQLN2 (IntAct/BioGRID) [PMID 32296183, 33277362].
HGS interacts with UBQLN4 (IntAct/BioGRID/HPRD) [PMID 16713569]; UBQLNL (IntAct/BioGRID) [PMID 32296183]; UBXN11 (IntAct/BioGRID) [PMID 32296183]; USHBP1 (IntAct/BioGRID/HPRD) [PMID 16189514, 26871637]; USP16 (BioGRID) [PMID 35831314]; USP54 (IntAct/BioGRID) [PMID 32296183]; VAMP2 (BioGRID/HPRD) [PMID 12847087]; VCL (BioGRID) [PMID 34079125]; VEGFA (BioGRID) [PMID 17445799]; VGLL3 (IntAct/BioGRID) [PMID 32296183]; VIM (BioGRID) [PMID 34079125]; VMP1 (BioGRID) [PMID 19019082]; VPS28 (HPRD) [PMID 11916981]; VPS33B (BioGRID) [PMID 21411634]; VPS35 (BioGRID) [PMID 19874558]; VPS37A (HPRD) [PMID 15240819]; VPS37B (IntAct/BioGRID) [PMID 26871637, 32296183]; VPS37C (IntAct/BioGRID/HPRD) [PMID 15509564, 25416956]; VPS37D (HPRD) [PMID 15218037]; VPS4A (BioGRID) [PMID 14602072]; VPS52 (IntAct/BioGRID) [PMID 26871637]; WASHC1 (BioGRID) [PMID 29891722, 32296183]; WDR77 (BioGRID) [PMID 22863883]; WWP2 (BioGRID) [PMID 35331737]; YPEL3 (BioGRID) [PMID 32296183].
HGS interacts with YWHAB (IntAct/BioGRID) [PMID 24255178]; ZFPL1 (BioGRID) [PMID 34079125]; ZFYVE16 (BioGRID) [PMID 34761192]; ZNF302 (BioGRID) [PMID 19019082]; ZNF34 (BioGRID) [PMID 32296183]; ZNF430 (BioGRID) [PMID 32296183]; ZNF44 (IntAct/BioGRID) [PMID 32296183]; ZNF521 (BioGRID) [PMID 32296183]; ZRANB1 (BioGRID) [PMID 35944360]; ZYX (BioGRID) [PMID 34079125].
HGS is in a complex with ACTN4 (CORUM) [PMID 15772161]; LITAF (CORUM) [PMID 23166352]; MYO5B (CORUM) [PMID 15772161]; RIN1 (CORUM) [PMID 17403676]; SNAP25 (CORUM) [PMID 14769786]; STAM (IntAct/CORUM) [PMID 14681455, 19278655, 23166352]; STAM2 (IntAct/CORUM) [PMID 14681455, 17403676, 19278655]; STX12 (CORUM) [PMID 14769786]; TRIM3 (CORUM) [PMID 15772161].